embryonic abdominal segment 1
Drosophila melanogaster, Alliance of Genome Resources curated wild-type expression

Any abdominal segment 1 of the embryo.

Identifier: FBbt:00000173
Parent terms: is a abdominal segment 1; is a embryonic anterior abdominal segment
Child terms with annotated genes: abdominal tracheal primordium 1 (1); embryonic abdominal 1 neuromere (2)

Genes expressed here (7):
- Antp (Antennapedia): (embryonic stage 16, immunohistochemistry) PMID:12435360; (embryonic stage, immunohistochemistry) PMID:3093083; 1 more
- e (ebony): (embryonic stage 12, immunohistochemistry) PMID:12205712; (embryonic stage 13, immunohistochemistry) PMID:12205712
- en (engrailed): (embryonic stage 7, immunohistochemistry) PMID:3935318; (embryonic stage 8, immunohistochemistry) PMID:3935318
- FMRFaR (FMRFamide Receptor): (embryonic stage 17, RNA in situ) PMID:23010511; (embryonic stage 16, RNA in situ) PMID:23010511
- al (aristaless): (embryonic stage 13, RNA in situ) PMID:8098308
- tsh (teashirt): (embryonic stage 10, immunohistochemistry) PMID:10637630
- Ubx (Ultrabithorax): (embryonic stage 17, immunohistochemistry) PMID:12070087

Further genes annotated to more specific terms (2):
unpg, Con
